Organism: Canis lupus familiaris
Source: Gene Ontology annotations
Aspect: biological process
Evidence codes: IEA electronic annotation

Genes annotated directly (1):
- MALT1 (MALT1 paracaspase): involved in, IEA

Further genes annotated to more specific terms (61):
- A0A8I3NRG2
- P18466
- NECTIN2 (nectin cell adhesion molecule 2)
- HMCES (5-hydroxymethylcytosine binding, ES cell specific)
- TP53BP1 (tumor protein p53 binding protein 1)
- TFRC (transferrin receptor)
- TNFSF13 (TNF superfamily member 13)
- ZP3 (zona pellucida glycoprotein 3)
- CCR2 (C-C motif chemokine receptor 2)
- NLRP10 (NLR family pyrin domain containing 10)
- FBXO38 (F-box protein 38)
- SLAMF1 (signaling lymphocytic activation molecule family member 1)
- DLA88 (MHC class I DLA-88)
- MSH2 (mutS homolog 2)
- IL1B (interleukin 1 beta)
- EP300 (E1A binding protein p300)
- C17orf99
- DENND1B (DENN domain containing 1B)
- SHLD1 (shieldin complex subunit 1)
- RIF1 (replication timing regulatory factor 1)
- KLHL22 (kelch like family member 22)
- LOC100683099 (UL16-binding protein 1)
- AZGP1 (alpha-2-glycoprotein 1, zinc-binding)
- A0A8I3P952
- B2M (beta-2-microglobulin)
- A0A8I3S4T9
- CD1B (CD1b molecule)
- DLA-79 (MHC class Ib)
- SLC22A13 (solute carrier family 22 member 13)
- A0A8I3RZ11
- MAD2L2 (mitotic arrest deficient 2 like 2)
- IL18R1 (interleukin 18 receptor 1)
- PRKAA1 (protein kinase AMP-activated catalytic subunit alpha 1)
- CD1D (CD1d molecule)
- MLH1 (mutL homolog 1)
- TRAF2 (TNF receptor associated factor 2)
- CD1A8 (CD1a8 protein)
- TBX21 (T-box transcription factor 21)
- PVR (PVR cell adhesion molecule)
- NFKBIZ (NFKB inhibitor zeta)
- PRKCZ (protein kinase C zeta)
- CD226 (CD226 molecule)
- FZD5 (frizzled class receptor 5)
- CARD9 (caspase recruitment domain family member 9)
- FADD (Fas associated via death domain)
- IL4 (interleukin 4)
- BRD2 (bromodomain containing 2)
- TGFB1 (transforming growth factor beta 1)
- IL18 (interleukin 18)
- IL23A (interleukin 23 subunit alpha)
- IL12B (interleukin 12B)
- KMT5C (lysine methyltransferase 5C)
- IL12A (interleukin 12A)
- IL23R (interleukin 23 receptor)
- DLA-12 (MHC class I DLA-12)
- RSAD2 (radical S-adenosyl methionine domain containing 2)
- LOC119876868 (DLA class I histocompatibility antigen, A9/A9 alpha chain-like)
- IL12RB1 (interleukin 12 receptor subunit beta 1)
- PAXIP1 (PAX interacting protein 1)
- SECTM1 (secreted and transmembrane 1)
- YWHAG (tyrosine 3-monooxygenase/tryptophan 5-monooxygenase activation protein gamma)

GO term: positive regulation of adaptive immune response based on somatic recombination of immune receptors built from immunoglobulin superfamily domains
Any process that activates or increases the frequency, rate, or extent of an adaptive immune response based on somatic recombination of immune receptors built from immunoglobulin superfamily domains. An example of this process is found in the Gnathostomata.
Identifier: GO:0002824
Parent terms: is a positive regulation of adaptive immune response; is a regulation of adaptive immune response based on somatic recombination of immune receptors built from immunoglobulin superfamily domains
Regulates: positively regulates adaptive immune response based on somatic recombination of immune receptors built from immunoglobulin superfamily domains
Child terms with annotated genes: positive regulation of T cell mediated immunity (38); positive regulation of B cell mediated immunity (17); positive regulation of T-helper 1 type immune response (11); positive regulation of T-helper 17 type immune response (7)
